# histone H4K20me3 reader activity

Organism: Macaca mulatta
Source: Gene Ontology annotations
Aspect: molecular function
Evidence codes: IEA electronic annotation

A histone reader that recognizes a histone H4 trimethylated at lysine 20.

Genes annotated directly (1):
- PWP1 (PWP1 homolog, endonuclein): enables, IEA

Identifier: GO:1990889
Parent terms: is a histone H4 reader activity
